microRNA set: snRNA metabolic process (GO:0016073)
Species: Homo sapiens
Database: miEAA, GO Annotations indirect mature

microRNAs (19):
- hsa-let-7a-5p
- hsa-miR-125b-5p
- hsa-miR-151a-5p
- hsa-miR-151b
- hsa-miR-16-5p
- hsa-miR-181b-5p
- hsa-miR-193b-3p
- hsa-miR-196b-5p
- hsa-miR-216b-5p
- hsa-miR-3150b-3p
- hsa-miR-4784
- hsa-miR-539-5p
- hsa-miR-5680
- hsa-miR-671-5p
- hsa-miR-6716-5p
- hsa-miR-6817-3p
- hsa-miR-6873-3p
- hsa-miR-7-5p
- hsa-miR-7110-3p
